microRNA set: CGGACCA
Species: Arabidopsis thaliana
Database: miEAA, miRBase Seed family mature

microRNAs (9):
- ath-miR165a-3p
- ath-miR165b
- ath-miR166g
- ath-miR166c
- ath-miR166b-3p
- ath-miR166a-3p
- ath-miR166f
- ath-miR166d
- ath-miR166e-3p
